# EGF Signalling Pathway

Organism: Homo sapiens
Source: SMPDB, Enrichment Map gene sets

Genes (24):
STAT5A, ELK1, MAPK3, EGF, PRKCB, ERBB4, HRAS, MAP3K1, MAP2K1, JUN, PRKCA, RASA1, MAP2K7, MAPK8, CSNK2A1, STAT3, JAK2, GRB2, SHC1, RASGRF1, SRF, RAF1, PLCG1, FOS

Identifier: SMP0120948
